# commander complex

Organism: Macaca mulatta
Source: Gene Ontology annotations
Aspect: cellular component
Evidence codes: IBA biological aspect of ancestor

A protein complex that promotes the recycling of internalized transmembrane proteins from endosomes back to the plasma membrane. The commander complex consists of the CCC (COMMD/CCDC22/CCDC93) subcomplex and the retriever subcomplex. In human, the CCC subcomplex consists of COMMD1, COMMD2, COMMD3, COMMD4, COMMD5, COMMD6, COMMD7, COMMD8, COMMD9, COMMD10, CCDC22 and CCDC93 and the retriever complex consists of VPS26C, VPS29 and VPS35L.

Genes annotated directly: part of, IBA (9):
- COMMD9 (COMM domain containing 9)
- COMMD2 (COMM domain containing 2)
- COMMD8 (COMM domain containing 8)
- COMMD1 (copper metabolism domain containing 1)
- CCDC93 (coiled-coil domain containing 93)
- COMMD5 (COMM domain containing 5)
- LOC712324
- COMMD10 (COMM domain containing 10)
- COMMD7 (COMM domain containing 7)

Identifier: GO:0160309
Parent terms: is a protein-containing complex
